GO term: negative regulation of apoptotic process involved in morphogenesis
Species: Rattus norvegicus
Database: Gene Ontology annotations
Description: Any process that stops, prevents or reduces the frequency, rate or extent of apoptotic process involved in morphogenesis.
Identifier: GO:1902338
Synonyms: down regulation of apoptotic process involved in morphogenesis; down-regulation of apoptotic process involved in morphogenesis; downregulation of apoptotic process involved in morphogenesis
Parent terms: is a negative regulation of apoptotic process involved in development
Regulates: negatively regulates apoptotic process involved in morphogenesis
Child terms with annotated genes: negative regulation of mesenchymal cell apoptotic process involved in nephron morphogenesis (1); negative regulation of apoptotic process involved in outflow tract morphogenesis (2)
Aspect: biological process
Evidence codes: ISO sequence orthology

Genes annotated directly (1):
- Tgfbr3 (transforming growth factor beta receptor 3): acts upstream of or within, ISO

Further genes annotated to more specific terms (3):
Bmp7 Foxc1 Foxc2
